Gap Junction Trafficking R-HSA-190828
Homo sapiens, Enrichr library Reactome 2022

Set type: genes taking part in a curated pathway
Resource: https://reactome.org/download-data

Genes (25):
GJB3, GJD3, CLTCL1, CLTC, GJA3, GJA1, DAB2, AP2M1, MYO6, GJD4, GJB6, GJB7, GJB5, GJA4, CLTA, CLTB, GJB2, DNM1, GJB4, GJA5, GJA8, GJD2, DNM2, GJB1, GJC2
